DPF3 (double PHD fingers 3)
Homo sapiens, ChEA3 tissue library, circulatory

Content: genes co-expressed with the factor in samples of this tissue

Co-expressed genes (300):
CPT1B, C10orf62, MYH7B, HHATL, LMOD2, CAV3, RBM20, B4GALNT3, TPST2P1, MAN1A2P1, ASB10, TNNI3, TXLNB, LRRC14B, RBM24, LARP4P, KBTBD13, TATDN2P3, MYOM2, HMGCS2, MYOM1, TUBB4BP5, RP11-693N9.1, CKM, DIPK1C,
DUSP26, CFAP61, RPL3L, PER1, HRC, FN3K, RPL7P3, RORC, PRSS45P, ASB11, PACRG, TNNC1, PAIP2B, AC009313.2, RP11-141C7.2, PRSS50, SLC26A9, DHRS7C, TPO, LRRC2, RP11-96A1.4, MTUS2, SPHKAP, FBXO40, C14orf180,
SMIM5, CKMT2, KLHL38, RP11-666A20.3, ART3, COX6A2, SCN5A, VXN, SLC25A4, RETREG1, YBX2, LDHD, CH17-472G23.4, PNPLA7, ITGA9, QRFPR, RP11-203L2.3, TACC2, TBX20, MYOZ2, ABRA, RPL5P14, PDZD2, RP11-30P21.2, SORBS1,
ADCY5, RP1-206D15.5, RP11-618N24.1, TRIM63, PIP5K1B, KCNH2, HMGN1P16, C10orf71, OR6U2P, TNNI3K, LRRN1, TCAP, WNK2, HFM1, PRSS42P, TESC, RP11-507J18.1, USP2, HAND1, ADHFE1, KLF15, CRYM, CACNB2, TMOD1, AF121897.4,
RD3L, PKP2, RP11-56H7.2, GPAT3, TNNT2, PPARGC1A, KIF1A, PTP4A3, OBSCN, LARP7P4, CTNNA3, DSCAML1, MROH5, ADPRHL1, FABP3, MYH7, AASS, SLC2A4, SLC2A3P2, SLC4A3, MYL3, RP11-588F10.1, CDIN1, GULOP, GPR17,
PRSS44P, RP11-83M16.4, CYP2J2, MYL2, FAM151A, RPL21P47, LARGE1, MYH14, MYBPC3, TRIM54, SLC8A1, RP11-174O3.3, PGAM2, CTNND2, KLHL40, CSNK1A1P1, LRRC39, RP11-1082L8.1, HSPB3, RP11-597M17.2, ACE2, LCN10, PRODH, CBX7, GKAP1,
MLIP, RP11-19P22.10, RP11-748L13.2, RP11-648L3.1, GTF2IRD1, IRX4, CFL1P3, SMPX, HEATR4, RNF207, KRABD3, AKAP19, TSPOAP1, SLC19A2, UBE2V1P7, TMEM164, PRKAA2, CTD-2183H9.7, ROPN1B, SORBS2, RP11-541H12.1, SPTB, CASZ1, FXYD2, RP11-1081M5.3,
GALNT17, SMYD2, MICAL3, CTB-50L17.14, EGF, RP11-93H12.3, TANC1, SLC5A1, MYZAP, NDRG2, RP11-106M3.2, NANOGP4, MIPEPP1, AKAP1, NMRK2, SRL, ARHGAP10, ACTN2, PPP1R9A, MTND1P21, PRELID1P2, KLHL31, NDRG4, ATP1A3, RP11-50O21.1,
TATDN2P1, RP11-478B11.2, SLC27A6, NR4A1, CCDC141, PLIN5, CYP4A27P, CRY2, IP6K3, RBFOX1, RP4-597J3.1, USP13, RP11-812D23.1, FXYD1, RP11-315D13.1, ECM1P2, RYR2, ABCB4, DPY19L2, SDAD1P4, MFN2, DMD, PRDM16, PPARGC1B, UNC45B,
FYCO1, PIK3R1, STOX2, CPEB4, BMPR1AP1, HIF3A, RP11-65E10.1, SLC7A8, MARK3, MRPS25, POPDC2, MEF2A, WI2-1896O14.1, KCNQ1, OR6C64P, NRAP, AFG3L2, DES, KLHL24, SLC6A13, PLCXD3, ALPK3, LPL, RBPMS2, COQ8A,
NR4A3, FHIP1A, GFRA1, RP11-415I12.2, RP1-302D9.5, IGSF9B, MB, AKAP13, APOBEC2, GRID1, PPP1R13B, PARM1, PLN, TNNT3, UBAP1L, SAMD4A, UBE2L2, DUSP8, LDB3, NMNAT3, CASQ2, ZDHHC11, ACOT11, ZNF750, NPY6RP,
FHL2, CRYAB, GNG7, ATP8A2P2, GABRB1, GRIK3, EPHX2, ZNF106, JPH1, FILIP1, ASB15, RP11-271K11.1, RP11-108A14.2, CDK18, SLC25A27, CTD-2027I19.2, ACSS1, TRDN, TPPP2, RMND5A, PDE3A, LRRC77P, ADCY1, PLCB4, ANO5
